Organism: Homo sapiens
Source: MSigDB 2026.2.Hs, WikiPathways

Members (37):
- STAT5A (signal transducer and activator of transcription 5A)
- SHC1 (SHC adaptor protein 1)
- FYN (FYN proto-oncogene, Src family tyrosine kinase)
- CRKL (CRK like proto-oncogene, adaptor protein)
- PTPN11 (protein tyrosine phosphatase non-receptor type 11)
- JAK1 (Janus kinase 1)
- SYK (spleen associated tyrosine kinase)
- SOCS3 (suppressor of cytokine signaling 3)
- GRB2 (growth factor receptor bound protein 2)
- IL2RB (interleukin 2 receptor subunit beta)
- STAT5B (signal transducer and activator of transcription 5B)
- FOXO3 (forkhead box O3)
- GAB2 (GRB2 associated binding protein 2)
- MAPK3 (mitogen-activated protein kinase 3)
- MAP2K1 (mitogen-activated protein kinase kinase 1)
- NMI (N-myc and STAT interactor)
- RPS6 (ribosomal protein S6)
- IL2RA (interleukin 2 receptor subunit alpha)
- STAT1 (signal transducer and activator of transcription 1)
- STAT3 (signal transducer and activator of transcription 3)
- MAPT (microtubule associated protein tau)
- RAF1 (Raf-1 proto-oncogene, serine/threonine kinase)
- MAPK1 (mitogen-activated protein kinase 1)
- HRAS (HRas proto-oncogene, GTPase)
- MAP2K2 (mitogen-activated protein kinase kinase 2)
- JAK3 (Janus kinase 3)
- PIK3R1 (phosphoinositide-3-kinase regulatory subunit 1)
- IL2 (interleukin 2)
- LCK (LCK proto-oncogene, Src family tyrosine kinase)
- CBL (Cbl proto-oncogene)
- CISH (cytokine inducible SH2 containing protein)
- AKT1 (AKT serine/threonine kinase 1)
- IL2RG (interleukin 2 receptor subunit gamma)
- SOS1 (SOS Ras/Rac guanine nucleotide exchange factor 1)
- RPS6KB2 (ribosomal protein S6 kinase B2)
- PTK2B (protein tyrosine kinase 2 beta)
- RPS6KB1 (ribosomal protein S6 kinase B1)

Gene list: WP_IL2_SIGNALING
IL2 signaling
Exact source: WP49
